Gene set: Palatal Shelf Hypoplasia MP:0009883
Species: Mus musculus
Database: Enrichr library MGI Mammalian Phenotype Level 4 2024
Set type: genes associated with a phenotype
Resource: http://www.informatics.jax.org/

Genes (9):
- Bmp7 (bone morphogenetic protein 7)
- Pdgfc (platelet-derived growth factor, C polypeptide)
- Tmem107 (transmembrane protein 107)
- Pbx1 (pre B cell leukemia homeobox 1)
- Sim2 (single-minded family bHLH transcription factor 2)
- Ift140 (intraflagellar transport 140)
- Msx1 (msh homeobox 1)
- Ptch1 (patched 1)
- Inpp5e (inositol polyphosphate-5-phosphatase E)
